Organism: Xenopus tropicalis
Source: Gene Ontology annotations
Aspect: biological process
Evidence codes: IBA biological aspect of ancestor; IEA electronic annotation; ISS sequence or structural similarity

Genes annotated directly (4):
- LOC100497907: involved in, IBA
- LOC101732237: involved in, IBA
- fancb (FA complementation group B): involved in, IBA
- skp2 (S-phase kinase-associated protein 2, E3 ubiquitin protein ligase): acts upstream of or within, IEA

Genes annotated directly: acts upstream of or within, ISS (4):
wdr48 rnf126 prmt1 hdgfl2

GO term: positive regulation of double-strand break repair via homologous recombination
Any process that activates or increases the frequency, rate or extent of double-strand break repair via homologous recombination.
Identifier: GO:1905168
Synonyms: positive regulation of HDR; positive regulation of homologous recombinational repair; positive regulation of homology-directed repair; positive regulation of HRR; positive regulation of Rad51-dependent recombinational repair; positive regulation of Rhp51-dependent recombinational repair
Parent terms: is a regulation of double-strand break repair via homologous recombination; is a positive regulation of DNA recombination; is a positive regulation of double-strand break repair
Regulates: positively regulates double-strand break repair via homologous recombination
